# pulvillus

Organism: Drosophila melanogaster
Source: Alliance of Genome Resources curated wild-type expression

Lateral lobe of the pretarsus, ventral to the auxiliae and proximal to the claws (unguis). It consists of a proximal, stiffer base part and a more flexible part, as well as approximately 30 setae (Husken et al., 2015). The setae are hair-like cuticle outgrowths that differentiate from epidermal cells and have spatula-like terminal contact zones (Husken et al., 2015; Kimura et al., 2020; Tanaka et al., 2023). Fluid secretions coat these terminal contact zones, facilitating adhesion to smooth surfaces and leaving footprints where the fly walks (Husken et al., 2015). There are two of these per leg (Husken et al., 2015; Tanaka et al., 2023).

Genes expressed here (1):
- nw (narrow): (pupal stage P6, in situ reporter) PMID:37090156

Identifier: FBbt:00004655
Synonyms: footpad; plantula
Parent terms: is a integumentary process; part of pretarsus
